# ACTN4

Organism: Homo sapiens
Source: miEAA, NPInter mature

microRNAs (77):
hsa-miR-4278, hsa-miR-616-3p, hsa-miR-7-2-3p, hsa-miR-373-3p, hsa-miR-1293, hsa-miR-26a-2-3p, hsa-miR-422a, hsa-miR-3202, hsa-miR-556-3p, hsa-miR-551b-3p, hsa-miR-16-1-3p, hsa-miR-193b-3p, hsa-miR-378a-5p, hsa-miR-711, hsa-miR-182-3p, hsa-miR-656-3p, hsa-miR-2355-5p, hsa-miR-3146, hsa-miR-208b-3p, hsa-miR-1915-3p, hsa-miR-15b-5p, hsa-miR-424-5p, hsa-miR-378i, hsa-miR-195-3p, hsa-miR-378d,
hsa-miR-744-3p, hsa-miR-652-3p, hsa-miR-378c, hsa-miR-374a-3p, hsa-miR-96-5p, hsa-miR-1248, hsa-miR-378e, hsa-miR-190b-5p, hsa-miR-2116-3p, hsa-miR-631, hsa-miR-4307, hsa-miR-23b-3p, hsa-miR-2278, hsa-miR-499a-3p, hsa-miR-33a-3p, hsa-miR-615-3p, hsa-miR-339-5p, hsa-miR-4316, hsa-miR-3116, hsa-miR-185-3p, hsa-miR-497-3p, hsa-miR-532-3p, hsa-miR-548c-3p, hsa-miR-3150a-3p, hsa-miR-361-3p,
hsa-miR-26a-1-3p, hsa-miR-23a-3p, hsa-miR-324-3p, hsa-miR-378h, hsa-miR-371a-3p, hsa-miR-503-3p, hsa-miR-299-3p, hsa-miR-876-3p, hsa-miR-34a-3p, hsa-miR-548m, hsa-miR-103a-2-5p, hsa-miR-4306, hsa-miR-4282, hsa-miR-190a-5p, hsa-miR-2115-3p, hsa-miR-208a-3p, hsa-miR-383-5p, hsa-miR-1237-3p, hsa-miR-888-3p, hsa-miR-939-5p, hsa-miR-367-3p, hsa-miR-421, hsa-miR-378f, hsa-miR-378b, hsa-miR-4270,
hsa-miR-769-3p, hsa-miR-302a-3p
